Therapeutic Target Database, literature-reported target

Drugs by highest clinical status
Investigative: THA-902 (antagonist); agmatine (activator); arcaine (activator); GMQ (activator); APETX2 (blocker); A-317567 (blocker (channel blocker)); benzamil (blocker (channel blocker))

Function: Cation channel with high affinity for sodium, whichis gated by extracellular protons and inhibited by the diuretic amiloride. Generates a biphasic current with a fast inactivating and a slow sustained phase. In sensory neurons is proposed to mediate the pain induced by acidosis that occurs in ischemic, damaged or inflamed tissue. May be involved in hyperalgesia. May play a role in mechanoreception. Heteromeric channel assembly seems to modulate channel properties.
Class: Amiloride-sensitive sodium channel
Synonyms: hTNaC1; hASIC3; Testis sodium channel 1; TNAC1; SLNAC1; Neuronal amiloride-sensitive cation channel 3; Amiloride-sensitive cation channel 3; ASIC3; ACCN3
Gene: ASIC3
Target: Acid-sensing ion channel 3 (ASIC3)
